Gene set: Fatty Liver
Species: Homo sapiens
Database: Harmonizome dataset HuGE Navigator Gene-Phenotype Associations
Description: The presence of steatosis in the liver. (Human Phenotype Ontology, HP_0001397)
Set type: phenotype
Association: gene-phenotype associations by automated GWAS curation
Measurement: genetic association by text-mining

Genes (339):
ABCA1, ABCB11, ABCC2, ABCG2, ABHD5, ABO, ABR, ACACA, ACACB, ACADM, ACADSB, ACADVL, ACAT1, ACAT2, ACKR3, ACLY, ACOX1, ACSL4, ACSL5, ACTG1, ACTR2, ADAMTS1, ADIPOQ, ADIPOR1, ADIPOR2,
ADK, ADM, ADRB2, ADRB3, AFP, AGPAT2, AGT, AGTR1, AHSG, AKR1C1, AKR1C2, AKT2, ALAS1, ALDH1B1, ALDH2, ALMS1, ANGPTL3, APOA1, APOA5, APOB, APOC3, APOC4, APOE, APOL3, APOM,
APPL1, APPL2, ARG1, ARL6IP1, ASL, ASNS, ASS1, ATF3, BCAT1, BDNF, BSCL2, C4BPA, C5AR1, C6, CALD1, CASP8, CAT, CCL2, CCL4, CCL7, CCN2, CCND1, CD14, CD36, CEBPB,
CETP, CHAC1, CHI3L1, CHODL, CHUK, CLOCK, CNR1, CNR2, COL13A1, COL15A1, COL21A1, COL4A3, COL7A1, CPN1, CPT1A, CPT1B, CPT2, CRACR2A, CSTA, CTHRC1, CTLA4, CTNNB1, CUX2, CWF19L1, CYP17A1,
CYP2C19, CYP2E1, CYP51A1, CYP7A1, CYP7B1, DDX5, DGAT1, DGAT2, DHCR7, DLD, DNAJC19, EDIL3, ELOVL2, ELOVL3, ENPP1, EPAS1, ERLIN1, ESR1, ETS2, EXOC4, F13A1, FABP1, FABP2, FABP4, FABP5,
FADS2, FAS, FDFT1, FGL1, FLRT2, G2E3, GCK, GCKR, GCLC, GDAP1, GGT1, GH1, GLIPR1, GOT1, GPD2, GPI, GPLD1, GSS, GSTA1, GSTA2, GSTA4, GSTK1, GSTM1, GSTO1, GSTP1,
GSTT1, GSTT2, GYG2, GZMH, HADHA, HDAC1, HFE, HK1, HMGCR, HMGCS1, HMGCS2, HNF1A, HNF4A, HNRNPK, HP, HSD11B1, HSD17B12, IARS1, IDI1, IFNA7, IFNG, IFNL3, IFNL4, IGFBP1, IGFBP2,
IKBKG, IL10, IL18, IL1B, IL1RN, IL4, IL6, IL7R, INSIG1, INSR, IRS1, ITGA9, JMJD1C, JUN, KCNN2, KLF6, LAMA1, LAMA4, LCP1, LDLR, LEP, LEPR, LIFR, LIPC, LIPE,
LMNA, LOC157273, LPAL2, LPIN1, LTF, LYPLAL1, MAP2K4, MAPK11, MAT1A, MC4R, MCHR1, ME2, ME3, MGLL, MIF, MLXIPL, MMACHC, MMP15, MMP2, MMP7, MT-CYB, MT1X, MT2A, MTFP1, MTHFR,
MTNR1A, MTTP, MYLIP, NCAN, NFIL3, NNMT, NOCT, NOD2, NOS2, NOX4, NR1H4, NR1I2, NR2F2, NR3C1, NRF1, NRIP1, OAT, OLR1, PAPPA, PARVB, PCK2, PDHA1, PEG10, PEMT, PGM3,
PHKA2, PITPNA, PLIN1, PLIN2, PLPPR4, PLSCR1, PLTP, PNPLA2, PNPLA3, PNRC1, POU2AF1, PPARA, PPARD, PPARG, PPARGC1A, PPP1R1A, PPP1R2, PPP1R3B, PRSS3, PTBP3, PTGS2, PTPRF, PTX3, PYGM, PZP,
RARA, RETN, S100A8, SAA4, SAMM50, SC5D, SCARB1, SCD, SDC4, SDS, SERPINA1, SERPINA3, SERPINB5, SERPINE1, SERPINE2, SGK1, SH3BGRL2, SINHCAF, SLC22A5, SLC25A13, SLC27A1, SLC27A5, SLC2A1, SLC2A4, SLC35B4,
SLC38A8, SLC40A1, SOCS1, SOCS3, SOD1, SOD2, SOD3, SPARCL1, SPINK1, SQLE, SREBF1, SREBF2, SSTR2, STAT3, STXBP1, SULT1A2, TBC1D1, TCF7L2, TF, TGFB1, THBS1, TIMP1, TLR4, TM6SF2, TMPRSS6,
TNF, TNFRSF17, TNFRSF1B, UCP1, UCP2, UCP3, UGCG, UGT1A1, VCAN, VEGFD, VLDLR, ZFP36, ZGLP1, ZMPSTE24
